Cell type: Oligodendrocyte, Ventral posterior hypothalamus (VPH)
Species: Mus musculus
Database: CellMarker 2.0
Cell Ontology: CL:0000128
Papers: Cellular taxonomy and spatial organization of the murine ventral posterior hypothalamus. eLife 2020 (PMID 33119507)
Tissue: Ventral posterior hypothalamus (VPH)
Condition: normal

Marker genes (10):
- Tcf7l2 (transcription factor 7 like 2, T cell specific, HMG box): experiment (PMID 33119507)
- Pdgfra (platelet derived growth factor receptor, alpha polypeptide): experiment (PMID 33119507)
- Tspan2 (tetraspanin 2): experiment (PMID 33119507)
- Opalin (oligodendrocytic myelin paranodal and inner loop protein): experiment (PMID 33119507)
- Apod (apolipoprotein D): experiment (PMID 33119507)
- Mal (myelin and lymphocyte protein, T cell differentiation protein): experiment (PMID 33119507)
- Fyn (Fyn proto-oncogene, Src family tyrosine kinase): experiment (PMID 33119507)
- Ctps1 (cytidine 5'-triphosphate synthase 1): experiment (PMID 33119507)
- Klk6 (kallikrein related-peptidase 6): experiment (PMID 33119507)
- Cspg4 (chondroitin sulfate proteoglycan 4): experiment (PMID 33119507)
